acetylserotonin O-methyltransferase activity
Xenopus laevis, Gene Ontology annotations

Catalysis of the reaction: S-adenosyl-L-methionine + N-acetylserotonin = S-adenosyl-L-homocysteine + melatonin. Melatonin is also known as N-acetyl-5-methoxytryptamine.

Identifier: GO:0017096
Parent terms: is a O-methyltransferase activity; is a S-adenosylmethionine-dependent methyltransferase activity
Aspect: molecular function
Evidence codes: IEA electronic annotation

Genes annotated directly (1):
- asmt.S (acetylserotonin O-methyltransferase S homeolog): enables, IEA
